Set: Zalcitabine
Species: Homo sapiens
Database: Harmonizome dataset DrugBank Drug Targets
Link: http://www.drugbank.ca/drugs/DB00943
Set type: drug
Association: protein-drug associations by manual literature curation
Measurement: association by literature curation

Genes (8):
- CYP3A43 (cytochrome P450 family 3 subfamily A member 43)
- CYP3A5 (cytochrome P450 family 3 subfamily A member 5)
- CYP3A7 (cytochrome P450 family 3 subfamily A member 7)
- DCK (deoxycytidine kinase)
- SLC22A6 (solute carrier family 22 member 6)
- SLC22A7 (solute carrier family 22 member 7)
- SLC29A1 (solute carrier family 29 member 1 (Augustine blood group))
- SLC29A2 (solute carrier family 29 member 2)
